Organism: Xenopus tropicalis
Source: Gene Ontology annotations
Aspect: biological process
Evidence codes: IBA biological aspect of ancestor

Genes annotated directly: involved in, IBA (7):
atp7a atp7b grm2 slc31a1 steap3 steap4 steap4.2

GO term: copper ion import
The directed movement of copper ions into a cell or organelle.
Identifier: GO:0015677
Synonyms: copper ion uptake
Parent terms: is a copper ion transport
